Transcription factor: ZNF510 (zinc finger protein 510)
Species: Homo sapiens
Database: ChEA3 tissue library, cervix
Content: genes co-expressed with the factor in samples of this tissue

Co-expressed genes (300):
GUF1, ZNF189, SMAD5, SMARCAD1, BBS10, MAP3K7, XPA, SS18, ZNF112, GNPDA2, RANBP6, ZNF180, SNX13, TPP2, BRD10, ETAA1, PLPP6, MSANTD4, CBR4, SLC10A7, RMP64, ANAPC4, SOCS4, ZMYM2, REST,
ZBTB14, ZNF572, C6orf120, PRIMPOL, C2orf69, MIB1, UFL1, ZBTB26, ZNF484, KLHL9, SUPT20H, CAND1, POFUT3, KLHL27, VIRMA, DNAJC13, ZFYVE9, ZNF248, ZNF260, ZNF678, DOP1A, RP11-278C7.1, MBLAC2, MCM9, SPATA7,
ECPAS, MFN1, ASCC3, PDCD2, ZNF252P, KCNAB1, TBC1D19, BLTP1, GOPC, HNRNPLL, TMX2P1, RAD17, PTPDC1, DNM1L, ARL5A, ZNF627, MLH3, EDEM3, LMBR1, CFAP97, SLC35A5, OPA1, SF3B1, SLC30A9, USP46,
CEP120, NCBP1, ZNF607, ZFP62, CASD1, SNX14, FZD4, PRPF40A, SENP6, PANK3, TDRD3, ZBTB33, IFT80, NTAN1P2, PPM1A, LRCH1, RASA1, ZYG11B, AGGF1, DHX15, GPAM, MTNAP1, VWDE, ZBED8, KIAA0232,
PUS7L, ZNF300, ZSCAN12, ZNF841, ALG10B, UBA5, ZNF148, TMEM65, PRKAB2, CLOCK, PHOSPHO2, BIVM-ERCC5, TMEM117, MTMR10, APC, ZBTB6, RYK, KLHL20, RLIG1, FEM1B, ZNF749, PPP1R3D, PTAR1, B4GALT6, ZNF644,
NCBP2, TOPORS, ANKRD50, KLHDC2, ARHGAP5, ZNF436, XPO4, KIF16B, NAPEPLD, MED23, HMGXB4, PIGN, RNF214, RP11-210N13.1, POLR2B, ZBTB41, CIP2A, ZNF721, CDC50A, ZNF33B, PDIK1L, RGPD6, FANCM, SACS, TOPBP1,
KTN1, TEX10, SEC23IP, PIK3CA, NSD3, VPS54, TRAPPC11, NAA35, DORIP1, DST, URI1, MFSD8, TMTC3, MATR3, RALGAPB, TMTC4, TMEM218, BCLAF1, POT1, TRIM23, TBL1XR1, RHOT1, DUS4L, ZNF443, U2SURP,
LARP1B, HOMER1, ZC3H11A, CRYBG3, PACRGL, ENDOD1, RANBP2, DMTF1, ATG2B, EFCAB7, COG3, ATP2C1, SLC35G1, SIKE1, UHMK1, TMEM237, GIN1, HECTD1, MAN2A1, CCDC50, IMPACT, FBXO38, PGM3, BLOC1S5-TXNDC5, FKTN,
TMX3, GTF3C3, LYSMD3, PEX1, RTTN, SP3, CHUK, EPS15, RALGAPA1P1, SOCS5, DCAF17, GABPA, LRIG3, PMCH, AKAP11, PRPF39, KYAT3, PHIP, POLI, ZNF451, USP45, GCFC2, CEP295, BBX, ZFAND1,
DICER1, PLEKHA8, LTN1, RP11-564D11.3, ANO6, FAM76B, TEX2, ANKRD26, VPS13A, IPO11, JRKL, PTPN4, INVS, CLDN12, MINDY3, ZNF398, ANGPTL5, MIS12, SKIC3, RAB3GAP2, RNF217, USP34, SCYL2, KPNA1, TRMT61B,
SAMD8, TXNRD3, METTL4, UHRF2, ZNF132, TIGD2, RLIM, ZNF84, ERCC6L2, ADPRM, TMEM64, VEZT, ZNF45, PHF3, EXOSC3, CDIN1, PPFIBP1, COPB2, SMCHD1, FNBP1L, ZNF184, DCLRE1A, CCP110, RC3H2, MCFD2,
RCBTB1, CCSER2, KATNAL1, KIF5B, VAMP4, CEP97, RABEP1, WDR36, TRMT13, SOS1, RWDD4, STAG3L4, SLC35F5, SSX2IP, RP11-192M23.1, CEP170, CGGBP1, PGGT1B, TRAPPC6B, HCFC2, ADGRA3, MPDZ, TMEM39A, OXR1, POC5
